# granulomatous inflammation

Organism: Mus musculus
Source: Mouse Genome Informatics, Mammalian Phenotype annotations of single-gene genotypes

chronic inflammation resulting from the failure of the acute inflammatory response and persistence of the injurious agent; characterized by a central area of macrophages, often fused into giant cells, and surrounded by T cells

Genes whose perturbation gives this phenotype (28):
- Agpat2 (1-acylglycerol-3-phosphate O-acyltransferase 2): Agpat2<Gt(OST438470)Lex>/Agpat2<Gt(OST438470)Lex> PMID:21051554
- Bmp5 (bone morphogenetic protein 5): Bmp5<se>/Bmp5<se> PMID:5692092; Bmp5<se-Ca>/Bmp5<se-Ca> PMID:5692092; Bmp5<se-Ca>/Bmp5<+> PMID:5692092
- Bmp8a (bone morphogenetic protein 8a): Bmp8a<tm1Blh>/Bmp8a<tm1Blh> PMID:9463357
- Ccr1 (C-C motif chemokine receptor 1): Ccr1<tm1Gao>/Ccr1<tm1Gao> PMID:9166425
- Cebpb (CCAAT/enhancer binding protein beta): Cebpb<tm1Aki>/Cebpb<tm1Aki> PMID:17911624
- Clec4d (C-type lectin domain family 4, member d): Clec4d<tm1.1Shoy>/Clec4d<tm1.1Shoy> PMID:23602766
- Ctsl (cathepsin L): Ctsl<tm1Alpk>/Ctsl<tm1Alpk> PMID:15154914
- Cybb (cytochrome b-245, beta polypeptide): Cybb<tm1Din>/Cybb<tm1Din> PMID:19234224
- Hr (Hr, lysine demethylase and nuclear receptor corepressor): Hr<m1Enu>/Hr<m1Enu> PMID:16455232
- Il13 (interleukin 13): Il4/Il13<tm3Anjm>/Il4/Il13<tm3Anjm> PMID:12150887; Il13<tm1Anjm>/Il13<tm1Anjm> PMID:11070175
- Il1rl1 (interleukin 1 receptor-like 1): Il1rl1<tm1Anjm>/Il1rl1<tm1Anjm> PMID:10727469
- Il1rn (interleukin 1 receptor antagonist): Il1rn<tm1Sush>/Il1rn<tm1Sush> PMID:15749858
- Il21r (interleukin 21 receptor): Il21r<tm1Kopf>/Il21r<tm1Kopf> PMID:17077330
- Il23a (interleukin 23, alpha subunit p19): Il23a<tm1Ngh>/Il23a<tm1Ngh> PMID:17351619
- Il31ra (interleukin 31 receptor A): Il31ra<tm1Ngh>/Il31ra<tm1Ngh> PMID:17353366
- Il4 (interleukin 4): Il4/Il13<tm3Anjm>/Il4/Il13<tm3Anjm> PMID:12150887; Il4<tm1Nnt>/Il4<tm1Nnt> PMID:8906833; Il4<tm1Cgn>/Il4<tm1Cgn> PMID:12150887
- Il4ra (interleukin 4 receptor, alpha): Il4ra<tm1Fbb>/Il4ra<tm1Fbb> PMID:15142530
- Il5 (interleukin 5): Il5<tm1Kopf>/Il5<tm1Kopf> PMID:16495517; Il5<tm1Anjm>/Il5<tm1Anjm> PMID:12150887; Il5<tm3Anjm>/Il5<tm3Anjm> PMID:12150887
- Il9 (interleukin 9): Il9<tm1Anjm>/Il9<tm1Anjm> PMID:11070175
- Ncf1 (neutrophil cytosolic factor 1): Ncf1<tm1Hbd>/Ncf1<tm1Hbd> PMID:11733538; Ncf1<tm1Shl>/Ncf1<tm1Shl> PMID:16843452
- Oma1 (OMA1 zinc metallopeptidase): Oma1<tm1Otin>/Oma1<tm1Otin> PMID:22433842
- Rc3h1 (RING CCCH (C3H) domains 1): Rc3h1<san>/Rc3h1<san> PMID:23451046
- Rgs16 (regulator of G-protein signaling 16): Rgs16<tm1.1Drue>/Rgs16<tm1.1Drue> PMID:22593615
- Scd1 (stearoyl-Coenzyme A desaturase 1): Scd1<ab-2J>/Scd1<ab-2J> PMID:10854228
- Spp1 (secreted phosphoprotein 1): Spp1<tm1Blh>/Spp1<tm1Blh> PMID:10417195; Spp1<tm1Blh>/Spp1<tm1Blh> PMID:17003437
- Tnfrsf1a (tumor necrosis factor receptor superfamily, member 1a): Tnfrsf1a<tm1Mak>/Tnfrsf1a<tm1Mak> PMID:10377141
- Tpx2 (TPX2, microtubule-associated): Tpx2<Gt(D028B03)Wrst>/Tpx2<+> PMID:22266221
- Zc3h12a (zinc finger CCCH type containing 12A): Zc3h12a<tm1Aki>/Zc3h12a<tm1Aki> PMID:19322177

Further genes annotated to more specific terms (3):
- Adam7 (a disintegrin and metallopeptidase domain 7)
- Esr1 (estrogen receptor 1 (alpha))
- Mfge8 (milk fat globule EGF and factor V/VIII domain containing)

Identifier: MP:0002500
Parent terms: is a chronic inflammation
Child terms with annotated genes: spermatic granuloma (3)
